Organism: Mus musculus
Source: Gene Ontology annotations
Aspect: biological process
Evidence codes: IGI genetic interaction; IMP mutant phenotype; ISO sequence orthology; ISS sequence or structural similarity

Genes annotated directly (9):
- Mir214 (microRNA 214): acts upstream of or within, IGI with Nras PMID:20534588; IMP PMID:20534588
- Shh (sonic hedgehog signaling molecule): acts upstream of or within, IMP (positively regulates skeletal muscle tissue development) PMID:11171399
- Usp2 (ubiquitin specific peptidase 2): involved in, ISO
- Prkaa1 (protein kinase, AMP-activated, alpha 1 catalytic subunit): acts upstream of or within, IMP PMID:23926128
- Mef2c (myocyte enhancer factor 2C): involved in, ISS; ISO
- Wnt3a (WNT family member 3A): involved in, IMP PMID:11856745
- Hmgcr (3-hydroxy-3-methylglutaryl-Coenzyme A reductase): involved in, ISO
- Ctnnb1 (catenin beta 1): involved in, IMP PMID:23460868
- Cdon (cell adhesion associated, oncogene regulated): acts upstream of or within, IMP (positively regulates skeletal muscle tissue development) PMID:15572127

Further genes annotated to more specific terms (13):
- Dll1 (delta like canonical Notch ligand 1)
- Myf5 (myogenic factor 5)
- Actn3 (actinin alpha 3)
- Mtm1 (X-linked myotubular myopathy gene 1)
- Myog (myogenin)
- Lmod3 (leiomodin 3 (fetal))
- Myf6 (myogenic factor 6)
- Bcl2 (B cell leukemia/lymphoma 2)
- Myod1 (myogenic differentiation 1)
- Igf2 (insulin-like growth factor 2)
- Adrb2 (adrenergic receptor, beta 2)
- Shox2 (SHOX homeobox 2)
- Rps6kb1 (ribosomal protein S6 kinase B1)

GO term: positive regulation of skeletal muscle tissue development
Any process that activates, maintains or increases the rate of skeletal muscle tissue development.
Identifier: GO:0048643
Synonyms: up regulation of skeletal muscle development; up-regulation of skeletal muscle development; upregulation of skeletal muscle development
Parent terms: is a positive regulation of striated muscle tissue development; is a regulation of skeletal muscle tissue development
Regulates: positively regulates skeletal muscle tissue development
Child terms with annotated genes: positive regulation of skeletal muscle tissue growth (6); positive regulation of skeletal muscle fiber development (8)
